3'-5'-DNA exonuclease activity
Danio rerio, Gene Ontology annotations

Catalysis of the sequential cleavage of mononucleotides from a free 3' terminus of a DNA molecule.

Identifier: GO:0008296
Synonyms: 3'-5' exodeoxyribonuclease activity; 3'-5'-exodeoxyribonuclease activity
Parent terms: is a 3'-5' exonuclease activity; is a DNA exonuclease activity, producing 5'-phosphomonoesters
Child terms with annotated genes: single-stranded DNA 3'-5' DNA exonuclease activity (4); double-stranded DNA 3'-5' DNA exonuclease activity (4)
Aspect: molecular function
Evidence codes: IBA biological aspect of ancestor; IEA electronic annotation; ISS sequence or structural similarity

Genes annotated directly (3):
- mre11a (MRE11 homolog A, double strand break repair nuclease): enables, IEA
- nme5 (NME/NM23 family member 5): enables, ISS
- tatdn1 (TatD DNase domain containing 1): enables, IBA

Further genes annotated to more specific terms (8):
plex9.2, polg, rad9b, meiob, pole, rad9a, tatdn3, apex1
